Disease: X-linked lissencephaly with abnormal genitalia
Species: Homo sapiens
Database: Orphanet rare diseases and associated genes
Description: A rare genetic multiple congenital anomalies/dysmorphic syndrome characterized by lissencephaly, agenesis of the corpus callosum and other cerebral structural anomalies, early-onset intractable seizures, and ambiguous genitalia. Consequences of hypothalamic dysfunction, such as disturbed temperature regulation, may be observed. Additional anomalies including dysmorphic craniofacial features have been reported. The disease is fatal in infancy or childhood in males, while female carriers may be unaffected or show a milder phenotype with developmental delay, behavioral abnormalities, and seizures.
Identifier: ORPHA:452
Parent terms: is a Other syndrome with lissencephaly as a major feature; is a ARX-related encephalopathy-brain malformation spectrum; is a Syndrome with 46,XY difference of sex development

Associated genes (1):
- ARX (aristaless related homeobox): disease-causing germline mutation(s) (loss of function), PMID:12379852 PMID:12874405
